protein-lysine N-methyltransferase activity
Arabidopsis thaliana, Gene Ontology annotations

Catalysis of the transfer of a methyl group from S-adenosyl-L-methionine to the epsilon-amino group of a lysine residue in a protein substrate.

Identifier: GO:0016279
Synonyms: protein (lysine) methyltransferase activity; protein lysine methylase activity
Parent terms: is a protein methyltransferase activity; is a lysine N-methyltransferase activity
Child terms with annotated genes: calmodulin-lysine N-methyltransferase activity (1); histone H3K4 methyltransferase activity (9); histone H3K9 methyltransferase activity (9); histone H3K36 methyltransferase activity (7); histone H3K27 methyltransferase activity (5)
Aspect: molecular function
Evidence codes: EXP inferred from experiment; IBA biological aspect of ancestor; IDA direct assay; IEA electronic annotation

Genes annotated directly (8):
- AR401 (S-adenosyl-L-methionine-dependent methyltransferases superfamily protein): enables, IBA; IEA
- ASHH3 (histone-lysine N-methyltransferase ASHH3): enables, IDA PMID:21062871
- AT3G07670 (Rubisco methyltransferase family protein): enables, IEA; IBA
- AT3G55080 (SET domain-containing protein): enables, IEA
- AT3G56570 (SET domain-containing protein): enables, IEA; IBA
- AT3G58470 (nucleic acid binding / methyltransferase): enables, IEA
- ATX1: enables, EXP PMID:21245040; IEA
- LSMT-L (Rubisco methyltransferase family protein): enables, IDA PMID:22547063; IEA; IBA

Genes annotated directly: enables, IBA (13):
PTAC14 SDG37 AT1G24610 SDG38 AT5G63100 AT5G44590 AT5G04610 AT4G13330 SDG40 AT5G53920 AT1G01920 AT3G17365 AT5G44600

Further genes annotated to more specific terms (27):
JMJD5, SUVR2, LDL2, SUVH3, ATX2, ATXR6, CLF, ASHH1, SUVH6, SUVR1, SUVH4, LDL1, SUVH5, SDG2, SDG4, AT5G14530, ASHH4, ATXR5, EFS, SWN, ATXR2, SUVR4, SDG25, SDG21, AT4G35987,
SUVH7, MEA
